Gene set: SRP-dependent cotranslational protein targeting to membrane
Species: Homo sapiens
Database: Harmonizome dataset GO Biological Process Annotations 2023
Description: The targeting of proteins to a membrane that occurs during translation and is dependent upon two key components, the signal-recognition particle (SRP) and the SRP receptor. SRP is a cytosolic particle that transiently binds to the endoplasmic reticulum (ER) signal sequence in a nascent protein, to the large ribosomal unit, and to the SRP receptor in the ER membrane. (Gene Ontology, GO_0006614)
Link: http://amigo.geneontology.org/amigo/term/GO_0006614
Set type: biological process
Association: gene-biological process associations from curated gene annotations
Measurement: association by literature curation

Genes (11):
- SEC61A1 (SEC61 translocon subunit alpha 1)
- SEC61A2 (SEC61 translocon subunit alpha 2)
- SEC61B (SEC61 translocon subunit beta)
- SEC63 (SEC63 protein translocation regulator)
- SRP19 (signal recognition particle 19)
- SRP54 (signal recognition particle 54)
- SRP72 (signal recognition particle 72)
- SRP9 (signal recognition particle 9)
- SRPRA (SRP receptor subunit alpha)
- SRPRB (SRP receptor subunit beta)
- ZFAND2B (zinc finger AN1-type containing 2B)
